DGIdb Drug Targets 2026
Organism: Homo sapiens
Source: Harmonizome
Sets of proteins targeted by drugs by data aggregation

REGADENOSON: ADORA2A
LECANEMAB: APP, APOE
DONECOPRIDE: ACHE
ZOXAMIDE: AR
APAXIFYLLINE: ADORA1
CIRAZOLINE: ADRA1B, THRB, ADRA1D, ADRA1A, CYP2D6
IMIDAPRIL: AGT, BDKRB2, ACE
FORAZAPADIN: AAK1
MOSPERAFENIB: RAF1, BRAF
AFURESERTIB: AKT3, AKT2, AKT1, PIK3CA
LAUROCAPRAM: AR
FORASARTAN: AGTR1
APADENOSON: ADORA2A, ADORA1, ADORA3
APALUTAMIDE: AR
NALIDIXIC ACID: G6PD, TOP2A, BAZ2B, EHMT2
  A monocarboxylic acid comprising 1,8-naphthyridin-4-one substituted by carboxylic acid, ethyl and methyl groups at positions 3, 1, and 7, respectively. (Chemical Entities of Biological Interest Ontology, CHEBI_100147)
VERUBECESTAT: BACE1, BACE2
LEVOSALBUTAMOL: TSHR, ADRB1
DEPX: ADORA2B
THIOSEMICARBAZIDE: PPARD, AR
DAPIPRAZOLE: ADRA1D, ADRA1B, ADRA1A, DRD2
ILEPCIMIDE: BRCA1, NPC1, RAB9A
PIFUSERTIB: AKT2, AKT3, AKT1
RAMIPRILAT: ACE
  A dipeptide that is the active metabolite of ramipril. An angiotensin-converting enzyme (ACE) inhibitor, used to treat high blood pressure and congestive heart failure. (Chemical Entities of Biological Interest Ontology, CHEBI_77363)
TESTOLACTONE: CYP19A1, PRL, AR
ISOFLAVONE: CP, CYP2E1, BGLAP
CANERTINIB: BMX, ERBB2, EGFR, MTOR, YES1
  A quinazoline compound having a 3-chloro-4-fluoroanilino group at the 4-position, a propenamido group at the 6-position, and a 3-morpholinopropoxy group at the 7-position. (Chemical Entities of Biological Interest Ontology, CHEBI_61399)
CPX: LPAR2, LPAR3, LPAR1, ADORA2B, ADORA2A
ABAMECTIN: RXRA, PPARD, AR
  Mixture of 80% avermectin B1a and 20% avermectin B1b. (Chemical Entities of Biological Interest Ontology, CHEBI_39214)
VALILTRAMIPROSATE: APP
IODIPAMIDE: ALB
